# positive regulation of DNA damage response, signal transduction by p53 class mediator

Organism: Bos taurus
Source: Gene Ontology annotations
Aspect: biological process
Evidence codes: IEA electronic annotation; ISS sequence or structural similarity

Any process that activates, maintains or increases the rate of the cascade of processes induced by the cell cycle regulator phosphoprotein p53, or an equivalent protein, in response to the detection of DNA damage.

Genes annotated directly (2):
- ZNHIT1 (zinc finger HIT-type containing 1): involved in, ISS; IEA
- PLA2R1 (phospholipase A2 receptor 1): involved in, ISS

Genes annotated directly: involved in, IEA (9):
ANKRD1, ATR, DDX5, EEF1E1, ING4, PMAIP1, SPRED1, SPRED2, ZNF385A

Identifier: GO:0043517
Synonyms: positive regulation of p53 induced by DNA damage response; up regulation of DNA damage response, signal transduction by p53 class mediator; up-regulation of DNA damage response, signal transduction by p53 class mediator; upregulation of DNA damage response, signal transduction by p53 class mediator
Parent terms: is a regulation of DNA damage response, signal transduction by p53 class mediator; is a positive regulation of signal transduction by p53 class mediator
Regulates: positively regulates DNA damage response, signal transduction by p53 class mediator
